Organism: Mus musculus
Source: DIANA-TarBase v9

Targets supported by HITS-CLIP (16):
Atp1a1 Cers3 Galk2 Ing1 Ing5 Kif5b Limk2 Lzts3 Mapk1 Mdfic Midn Ncald Rab8b Sesn2 Spred1 Trp53inp1

microRNA: mmu-miR-6997-5p
